# dystonia 30

Organism: Mus musculus
Source: Alliance of Genome Resources disease annotations
Evidence codes: IEA electronic annotation

A dystonia characterized by the onset of symptoms in the first decades of life, with oromandibular, cervical, bulbar, or upper limb dystonia, and usually show slow progression to generalized dystonia. Some patients may lose ambulation and have neurocognitive impairment, including mild intellectual disability or psychiatric manifestations with has material basis in heterozygous mutation in the VPS16 gene on chromosome 20p13.

Associated genes (1):
- Vps16 (VSP16 CORVET/HOPS core subunit): implicated via orthology, IEA based on VPS16 (Hsa)

Identifier: DOID:0060937
Synonyms: DYT30; VPS16-associated disorder; VPS16-related condition
Parent terms: is a autosomal dominant disease; is a dystonia
